# extracellular matrix constituent, lubricant activity

Organism: Homo sapiens
Source: Gene Ontology annotations
Aspect: molecular function
Evidence codes: HDA high-throughput direct assay; NAS non-traceable author statement

Functions as a lubricant for an extracellular matrix, such as a mucous membrane.

Genes annotated directly (4):
- MUC17 (mucin 17, cell surface associated): enables, HDA PMID:28344315
- MUC3A (mucin 3A, cell surface associated): enables, NAS PMID:9334251
- MUC4 (mucin 4, cell surface associated): enables, NAS PMID:10920259
- STATH (statherin): enables, NAS PMID:1718282

Identifier: GO:0030197
Parent terms: is a extracellular matrix structural constituent
